Organism: Caenorhabditis elegans
Source: Alliance of Genome Resources curated wild-type expression

Genes expressed here (3):
- hlh-1 (Myoblast determination protein 1 homolog): (Nematoda Life Stage, immunohistochemistry) PMID:2175254
- elt-6 (Transcription factor elt-6): (Nematoda Life Stage, in situ reporter) PMID:11532911
- egl-18 (Putative transcription factor egl-18): (Nematoda Life Stage, in situ reporter) PMID:11532911

Structure: MSapappa
Embryonic cell of pedigree MSapappa.
Identifier: WBbt:0006495
Parent terms: is a body wall muscle cell from MS lineage; is a embryonic cell; is a DLL muscle
